Iris
Homo sapiens, Harmonizome dataset dbGAP Gene-Trait Associations

The circular pigmented membrane behind the cornea, perforated by the pupil; the most anterior portion of the vascular tunic of the eye, it is made up of a flat bar of circular muscular fibers surrounding the pupil, a thin layer of smooth muscle fibers by which the pupil is dilated, thus regulating the amount of light entering the eye, and posteriorly two layers of pigmented epithelial cells. (BRENDA Tissue and Enzyme Source Ontology, BTO_0000653)

Set type: trait
Association: gene-trait associations curated from genetic association studies
Measurement: genetic association by data aggregation from genome-wide association and other genetic association studies

Genes (3):
- IFT54 (intraflagellar transport 54)
- SEMA3A (semaphorin 3A)
- HERC1 (HECT and RLD domain containing E3 ubiquitin protein ligase family member 1)
